GO term: positive regulation of melanin biosynthetic process
Species: Danio rerio
Database: Gene Ontology annotations
Description: Any process that activates or increases the rate or extent of the chemical reactions and pathways resulting in the formation of melanin.
Identifier: GO:0048023
Synonyms: positive regulation of melanin anabolism; positive regulation of melanin biosynthesis; positive regulation of melanin formation; positive regulation of melanin synthesis; up regulation of melanin biosynthetic process; up-regulation of melanin biosynthetic process
Parent terms: is a regulation of melanin biosynthetic process; is a positive regulation of secondary metabolite biosynthetic process
Regulates: positively regulates melanin biosynthetic process
Aspect: biological process
Evidence codes: IEA electronic annotation; IMP mutant phenotype

Genes annotated directly (2):
- tyrp1a (tyrosinase-related protein 1a): involved in, IEA
- htr2aa (5-hydroxytryptamine receptor 2Aa): acts upstream of or within, IMP PMID:35682806
